centronuclear myopathy 5
Caenorhabditis elegans, Alliance of Genome Resources disease annotations

An autosomal recessive centronuclear myopathy characterized by severe neonatal hypotonia, respiratory insufficiency, and difficulty feeding that has material basis in homozygous or compound heterozygous mutation in SPEG on 2q35.

Identifier: DOID:0111222
Synonyms: CNM5; SPEG-RELATED CONDITION; SPEG-RELATED CONGENITAL MYOPATHY; SPEG-RELATED DISORDERS
Parent terms: is a autosomal recessive centronuclear myopathy
Evidence codes: IEA electronic annotation

Associated genes (1):
- unc-89 (Muscle M-line assembly protein unc-89): implicated via orthology, IEA based on SPEG (Hsa)
